THO complex
Candidozyma auris, Gene Ontology annotations

The THO complex is a nuclear complex that is required for transcription elongation through genes containing tandemly repeated DNA sequences. The THO complex is also part of the TREX (TRanscription EXport) complex that is involved in coupling transcription to export of mRNAs to the cytoplasm. In S. cerevisiae, it is composed of four subunits: Hpr1p, Tho2p, Thp1p, and Mft1p, while the human complex is composed of 7 subunits.

Identifier: GO:0000347
Parent terms: is a nuclear protein-containing complex
Aspect: cellular component
Evidence codes: IEA electronic annotation

Genes annotated directly (1):
- B9J08_003201: part of, IEA
